# closure of optic fissure

Organism: Gallus gallus
Source: Gene Ontology annotations
Aspect: biological process
Evidence codes: IEA electronic annotation; ISS sequence or structural similarity

The closure of the temporary ventral gap in the optic cup that contributes to its shaping.

Genes annotated directly (2):
- SOX11 (SRY-box 11): involved in, IEA
- PHACTR4 (phosphatase and actin regulator 4): involved in, IEA; ISS

Identifier: GO:0061386
Parent terms: is a morphogenesis of an epithelial sheet; part of optic cup morphogenesis involved in camera-type eye development
